# hsa-miR-4662a-5p

Organism: Homo sapiens
Source: Harmonizome dataset TargetScan Predicted Nonconserved microRNA Targets
Set type: microRNA
Association: target gene-microRNA associations predicted using nonconserved miRNA seed sequences
Measurement: association by computational motif search

Genes (338):
COL6A5, OSBPL1A, PURG, AASDH, GMCL1, COL24A1, ANKRD34B, HNRNPH3, ZDHHC17, CSF1, BANK1, SCARF1, C1RL, PANX1, GLT6D1, TRPM1, TMSB4Y, FOXA3, TC2N, NAPEPLD, DNAJC6, SF3B5, A2ML1, PIH1D2, YY2,
FLRT3, ING3, CREBL2, ZXDC, PCDHB9, MPZL2, DCAF12L2, SIGLECL1, SERPINA7, SRP14, PWWP3B, RAB9B, MLANA, LAMP2, YPEL5, DAW1, RECQL, KRTAP13-1, TPH2, GINS1, RAB27B, SPON1, EPB41L5, EID1, RPF1,
SNX13, SULT1E1, ASPH, NIP7, SLC22A13, POP5, CACNB4, TMEM74, NBR1, ASB5, LTAP1, CDC20B, FNBP1L, GBP3, IQGAP3, FBXO22, CASP8, EPS15, ESAM, TMEM229A, PSMD14, EPHA3, SNRPD3, NAT1, TM2D3,
CENPW, F13A1, TLE5, TRIM56, HAL, IL5RA, TRPS1, KCNJ16, MARCHF5, C7orf57, DROSHA, SLC2A10, H2BC21, NR1I2, SELE, BMP6, SPATA46, BBS10, RHPN2, MLF1, TNFSF9, GTPBP2, GLDN, FAM241B, HRH1,
REPS2, TEFM, SYTL1, SFMBT2, HFM1, PPIC, STK31, DNM3, EEF1E1, COMMD3-BMI1, CD2AP, RPL36A, BMI1, ZNF726, SF3A1, LRG1, ADARB2, DIAPH3, PBK, CBX2, LRRC8E, ARHGAP29, PRKD3, HIKESHI, ANKRD6,
TMEM171, MAGEB10, ZNF304, HIGD1A, HDAC2, EIF2S2, CCL13, MAP1LC3B, KRT20, MRPS16, PPP4R3B, GPR160, CLXN, NSD2, GNA14, CEP120, ABHD3, FAM229B, MRTFA, CDRT4, C2orf69, MATR3, EDEM2, ZIC4, ZC2HC1A,
PRKAA1, ZRANB2, EPM2AIP1, LIMS4, SCML1, TMEM67, SERAC1, EYS, PI4K2B, SLC35B3, CA13, ZNF615, CRB1, FGD3, LIMS3, SAP30L, SPMIP4, TXN, STRA6, SMTNL2, STAMBP, FAHD1, ANKRD45, TCF24, SOX9,
IKBKB, ZNF780A, BLZF1, IDO1, CCDC14, MED21, PNPT1, CD1C, UBA2, NCAM2, BLTP3A, CCND2, VMAC, ZNF473, ZNF783, DRC8, DMAC2, ZNF626, MGAT4A, TMED9, XRRA1, LMOD3, C8orf88, MCHR2, USP15,
AGBL4, RNF5, NTN4, EIF3H, KLHL20, CREB1, VNN2, TIPRL, CAV3, EIF2S3, SIRT1, EPHA10, GNAT1, LMAN2L, TJP2, SLAMF1, ZBTB10, CPS1, BIN3, CDC25A, SH2D4A, PELO, RAPGEF4, GRIA4, BCAT1,
EIF2B1, YWHAH, SLC23A2, DMRTB1, UBE2J1, TRIM2, HYCC1, CCZ1, TAOK1, CCZ1B, NRP2, TMEM9, RFX5, RIGI, EPHX3, STRN3, CDC37L1, GABRA4, CYP2B6, KCND2, RWDD3, STBD1, TCP10L2, TMEM65, DHX57,
MAK, ZNF449, TTK, HNRNPA2B1, CLDN11, OOSP2, PLAUR, PLAC4, AMIGO2, HIF1A, UBR5, FLNB, NOXRED1, RHO, ZC3H13, CLCA2, CCDC136, KBTBD6, PCARE, XG, LILRA6, CDYL, IFT74, EIF4E, B3GNT2,
EIF5AL1, ST3GAL6, GATAD1, AADAC, CLYBL, STON1, COL17A1, CCNI, ARFGEF2, AMMECR1L, SCN11A, CYP2C18, SCP2, UBE3C, DNAJC19, LUZP4, NETO2, PTP4A1, SLC22A15, TNKS, SRY, GLRA2, RRN3, LARP1B, LGR4,
TRNT1, ZFYVE28, SEC61B, SGPP1, HERC4, OPA1, DCPH1, RHOT1, CASP9, RGMA, KIAA0040, CASP10, PSMB4, SET, RAB20, AP3S1, MIS12, TJP1, ANKRD33B, PLEK, NFE2L2, ZNF287, STAT1, TSHR, CD1E,
FAM47E, CENPM, ICOS, R3HDM2, TMEM236, SLC39A14, FITM2, FYB1, KCNJ2, AKR1D1, DHFR2, SFT2D3, NPTX2

Link: http://www.targetscan.org/cgi-bin/targetscan/vert_70/targetscan.cgi?mirg=hsa-miR-4662a-5p
